# Butethal

Organism: Homo sapiens
Source: Harmonizome dataset HMDB Metabolites of Enzymes
Set type: metabolite
Association: protein-metabolite associations by manual literature curation
Measurement: association by literature curation

Genes (8):
GABRA1, GABRA2, GABRA3, GABRA4, GABRA5, GABRA6, GRIA2, GRIK2

Link: http://www.hmdb.ca/metabolites/HMDB15442
